Organism: Mus musculus
Source: NCI-Nature Pathway Interaction Database, Enrichment Map gene sets
Note: members projected from human orthologs

Genes (6):
Pdgfb, Pdgfc, Pdgfa, Pdgfrb, Pdgfra, Pdgfd

Pathway: PDGF receptor signaling network
